Organism: Xenopus laevis
Source: Alliance of Genome Resources disease annotations
Evidence codes: IEA electronic annotation

Associated genes (2):
- scn4a.S (sodium channel, voltage gated, type IV alpha subunit S homeolog): implicated via orthology, IEA based on SCN4A (Hsa)
- scn4a.L (sodium channel, voltage gated, type IV alpha subunit L homeolog): implicated via orthology, IEA based on SCN4A (Hsa)

Disease: paramyotonia congenita of Von Eulenburg
A neuromuscular disease characterized by onset in infancy or early childhood of bouts of myotonia and muscle weakness that are increased by cold exposure that has material basis in heterozygous mutation in the SCN4A gene on chromosome 17q23.3.
Identifier: DOID:0111538
Synonyms: Eulenburg disease; myotonia congenita intermittens; paralysis periodica paramyotonica; PARAMYOTONIA CONGENITA; PMC; Von Eulenburg paramyotonia congenita
Parent terms: is a autosomal dominant disease; is a myotonic disease
